Compound: N-(4-Amino-2-chlorophenyl)phthalimide
Species: Homo sapiens
Database: Probes & Drugs

Targets (5):
- AMPC: biochemical pActivity 5.0
- CYP3A4 (cytochrome P450 family 3 subfamily A member 4): biochemical pActivity 4.8
- PMP22 (peripheral myelin protein 22): biochemical pActivity 4.12
- NFKB1 (nuclear factor kappa B subunit 1): biochemical pActivity 4.6
- CHRM1 (cholinergic receptor muscarinic 1): biochemical pActivity 8.05
